Organism: Homo sapiens
Source: Rat Genome Database disease ontology annotations
Evidence codes: IAGP association of genotype and phenotype

Genes annotated directly (1):
- GUK1 (guanylate kinase 1): IAGP from ClinVar; IAGP from OMIM; IAGP from ClinVar PMID:25741868

Disease: mitochondrial DNA depletion syndrome-21
A mitochondrial DNA depletion syndrome that is characterized by ptosis, ophthalmoparesis, and myopathic limb weakness, as well as variable hepatopathy and altered T-lymphocyte profiles and that has material basis in homozygous or compound heterozygous mutation in the GUK1 gene, which encodes guanylate kinase-1, on chromosome 1q42.
Identifier: DOID:0051029
Synonyms: MTDPS21
Parent terms: is a mitochondrial DNA depletion syndrome
